# GOCC_EXTRINSIC_COMPONENT_OF_SYNAPTIC_MEMBRANE

Organism: Homo sapiens
Source: MSigDB 2026.2.Hs, GO cellular component

extrinsic component of synaptic membrane

Members (17):
AP2B1, AP2M1, C1QA, C1QB, C1QC, CNKSR2, CRKL, CTNNA2, DNAJC6, FARP1, FGF22, PICALM, PPP1R9B, RNF10, SARM1, SNAP91, VWC2

Exact source: GO:0099243
